Organism: Caenorhabditis elegans
Source: WormEnrichr library GO Biological Process GeneRIF Predicted zscore
Set type: genes predicted for the term from their co-expression with genes already linked to it

Genes (200):
tpa-1, dep-1, unc-41, F25F8.1, sup-37, fmi-1, bam-2, tax-6, rpy-1, unc-70, plx-1, rimb-1, grk-2, ten-1, unc-7, dys-1, unc-31, daf-5, shn-1, bug-1, gei-8, unc-104, egl-2, twk-39, syg-1,
hlb-1, rga-9, sma-9, pac-1, dgk-5, unc-68, atgp-1, plx-2, gap-1, tmc-1, T28D6.4, K05F1.6, ckr-2, F26F12.3, ilcr-1, mapk-15, B0198.3, che-3, Y43F8C.3, lin-2, dmsr-8, dnbp-1, Y39G10AR.11, mgl-3, trk-1,
cst-2, syd-1, gfrl-1, egl-19, daf-4, klp-4, cfi-1, unc-103, plc-1, unc-53, nca-2, F28E10.1, fmil-1, C29H12.6, max-1, gpcp-1, rgs-6, ctbp-1, seb-3, sipa-1, klc-2, H11E01.3, arcp-1, nep-11, mig-38,
unc-2, vab-10, daf-3, gbb-1, ZK265.7, madd-2, cpna-5, slo-1, zfp-1, hda-4, frm-3, kvs-3, unc-44, apa-2, miz-1, T23F2.2, ddr-2, dgk-1, unc-16, cla-1, ncam-1, unc-73, dip-2, M02E1.1, H10E21.5,
olrn-1, spv-1, F54G2.1, cest-19, gogo-1, unc-9, nrx-1, W03G11.4, gpa-7, unc-13, ptp-1, F32B5.7, rbf-1, abts-3, unc-77, ptl-1, lgc-39, unc-18, rpi-2, lad-2, qui-1, rbc-1, K09F5.6, gpb-1, unc-79,
dyn-1, toe-4, lrk-1, pitp-1, unc-80, DH11.5, lev-10, jph-1, hif-1, wdfy-3, egl-10, lrch-1, sad-1, C03H5.6, ptp-3, egl-8, spc-1, inx-1, daf-19, ZK287.1, zag-1, dop-5, fln-2, rhgf-1, syg-2,
zfh-2, F10E7.9, mca-3, rpm-1, unc-14, tba-5, mig-39, tub-2, ldb-1, F33G12.6, jac-1, mgl-2, ida-1, Y54G2A.26, rig-1, magi-1, lin-14, Y64G10A.7, aex-3, cdh-1, nlg-1, rig-3, cdka-1, par-1, marc-5,
unc-36, camt-1, nep-21, F54C8.6, jip-1, unc-64, nlr-1, zoo-1, lin-59, unc-51, ccb-1, dgk-3, unc-33, tln-1, lin-17, C34F6.10, acy-1, mfsd-6, jnk-1, mpz-1, exc-7, twk-2, unc-10, Y73F8A.5, che-12

Gene set: neuron development (GO:0048666)
